Greig cephalopolysyndactyly syndrome
Homo sapiens, GenCC gene-disease validity submissions

Identifier: MONDO:0008287

Genes (1):
- GLI3 (GLI family zinc finger 3): definitive (autosomal dominant, Ambry Genetics); strong (autosomal dominant, Genomics England PanelApp); strong (autosomal dominant, Labcorp Genetics (formerly Invitae)) PMID:8387379 PMID:15739154; definitive (autosomal dominant, Laboratory for Molecular Medicine); 4 more
